Organism: Homo sapiens
Source: ChEA3 tissue library, retina
Content: genes co-expressed with the factor in samples of this tissue

Co-expressed genes (300):
GFER EDC4 PPCDC SENP3 TSEN34 SPATA2L COG4 CTU2 PSMD8 CD2BP2 ARHGEF18 DEF8 SLC35A2 RPN2 GMEB2 EIF4H POLRMT POLDIP2 POR NXT1 TRPC4AP UQCC4 ABHD17A PSMA7 UROD
DDX28 PHF23 ARFGAP1 RER1 PPP4C TSSK6 AXIN1 CENPB KARS1 THAP4 EOLA2 INO80E COASY PES1 ZNF205 APRT RPL13 PSMB6 RPN1 UNC45A RAB5IF TBL3 ICAM3 RFXANK SLC52A2
SIRT6 KCTD5 RTCB APMAP PSMD7 OGFOD3 TMEM187 FZR1 EXT2 MRPL49 SNX11 DHX34 KATNB1 PIGQ BORCS8-MEF2B TIMM22 ECI1 SEC13 GIPC1 TRAF7 OGFR RBBP8 TSPAN17 CSNK1G2 PSMA5
PNKP TEN1 SMARCD2 ALG1 EARS2 ZNF512B EMD CLCN7 DUS2 RPS6KA4 COPS3 TRADD CCDC102A DDOST MLX WDR18 STK11 ZGPAT U2AF2 PPP6R1 CHMP1A BCAP31 MRPS12 PHB1 WDR46
FECH NELFE BRMS1 RPLP1 CCDC61 VCP EMC8 ADRM1 MAF1 SPR UBXN6 TP53I13 CTDP1 YIPF2 CIAO3 MPG AMDHD2 PHGDH CIAO2B HDDC3 BABAM1 ITPA B3GNT2 LONP1 TCEAL1
CMC4 C6orf47 ELL TXNDC17 CIB1 SLC25A39 CTB-50L17.10 RRP7A FBF1 COPRS WRAP53 BOLA2 MIEF2 PSMC3 NR2C2AP APEX2 MRPL17 NCLN TMEM102 PSMC4 TRIP6 SNX8 YKT6 FAM174C MRPL18
E2F4 TELO2 SBF1 PKN1 NT5C3B BCL2L12 NUBP2 TMX2 PSMB4 AAMP XYLT2 SLC2A4RG PSMB8 PSMB10 TRABD ATG101 STARD3 C1GALT1C1 SKIC2 SURF4 CHTF8 RPS2 CORO1B MAP2K2 IRF3
MTCP1 TSR3 DRG2 TTC1 BAHD1 RPL19 RP11-343C2.11 TRIM28 TMEM101 APEH UBL4A RGS19 SLC35B2 SLC25A5 DNAJA2 SDF4 UQCRC1 MYDGF GNB2 BTBD6 HSF1 MGAT1 EIF6 MIF4GD GLO1
ENTPD6 NADK KEAP1 PDCD2L RBM42 MRM1 TMCO4 COPG1 RFNG DDX54 RAB34 RNF40 HGH1 IKBKG DDX49 CCDC137 PIGK TIMM44 TMED1 ENKD1 TRIP10 ACSF2 ZNF668 STRN4 C14orf119
AGPAT2 PLEKHF1 FPGS VPS9D1 POLR2E YIF1B ARMC5 EIF2S2 PLOD3 FDX2 SYDE1 DECR2 TMEM161A ERP29 PRDX5 RNF216 BCAT2 PNPLA6 POFUT1 CEBPB PARN MRPL28 MRPL14 MAP2K1 MRPL4
TNIP2 UTP18 ZNF324B XPO6 SNRPB COPE SAE1 SCRN2 TOMM40 TST MAP3K11 HGS MBD3 GPS1 TYK2 COA4 NELFB ELK1 ARF5 GALE PTPA STT3A PTPN1 ZNF598 INPPL1
GCC1 ADISSP BCAR1 PYCR2 CAPN15 HPS6 NMRAL1 DAPK3 MRPS24 STX10 GCDH PGAP6 GRWD1 ELMO3 HMGXB3 PCNX3 TSPAN4 COMT GFUS SCO2 SLC10A3 HLA-C PYCR1 HOMER3 AARS1

Transcription factor: THAP11 (THAP domain containing 11)
